Transcription factor: MYB80 (AT5G56110) (part 3 of 3)
Species: Arabidopsis thaliana
Database: AGRIS AtRegNet

DAP-seq targets, PMID 27203113, continued:
AT5G47060, AT5G47170, AT5G47250, AT5G47400, AT5G47440, AT5G47530, AT5G47710, AT5G47800, AT5G47900, AT5G47940, AT5G47980, AT5G48020, AT5G48050, AT5G48110, AT5G48220, AT5G48335, AT5G48340, AT5G48490, AT5G48500, AT5G48550, AT5G48560, AT5G48610, AT5G48650, AT5G48655, AT5G48710,
AT5G48830, AT5G49050, AT5G49060, AT5G49130, AT5G49138, AT5G49170, AT5G49210, AT5G49260, AT5G49280, AT5G49301, AT5G49334, AT5G49350, AT5G49370, AT5G49465, AT5G49470, AT5G49665, AT5G49680, AT5G49790, AT5G49860, AT5G49870, AT5G49950, AT5G49960, AT5G50010, AT5G50011, AT5G50012,
AT5G50111, AT5G50115, AT5G50150, AT5G50190, AT5G50315, AT5G50335, AT5G50740, AT5G50760, AT5G50840, AT5G50860, AT5G50930, AT5G51055, AT5G51080, AT5G51180, AT5G51390, AT5G51470, AT5G51510, AT5G51540, AT5G51730, AT5G51770, AT5G51780, AT5G51790, AT5G51795, AT5G51920, AT5G51950,
AT5G51970, AT5G51980, AT5G52030, AT5G52130, AT5G52145, AT5G52330, AT5G52355, AT5G52390, AT5G52500, AT5G52530, AT5G52660, AT5G52690, AT5G52710, AT5G52750, AT5G52810, AT5G52890, AT5G52975, AT5G53050, AT5G53080, AT5G53100, AT5G53110, AT5G53144, AT5G53220, AT5G53320, AT5G53451,
AT5G53500, AT5G53588, AT5G53590, AT5G53592, AT5G53620, AT5G53635, AT5G53680, AT5G53710, AT5G53720, AT5G53730, AT5G53750, AT5G53770, AT5G53790, AT5G53930, AT5G53960, AT5G53990, AT5G54000, AT5G54067, AT5G54150, AT5G54300, AT5G54360, AT5G54365, AT5G54400, AT5G54420, AT5G54520,
AT5G54560, AT5G54569, AT5G54585, AT5G54630, AT5G54661, AT5G54780, AT5G54830, AT5G54850, AT5G54920, AT5G54980, AT5G55040, AT5G55055, AT5G55180, AT5G55320, AT5G55340, AT5G55550, AT5G55620, AT5G55750, AT5G55855, AT5G55856, AT5G55900, AT5G55950, AT5G55980, AT5G56040, AT5G56075,
AT5G56100, AT5G56160, AT5G56220, AT5G56240, AT5G56350, AT5G56369, AT5G56400, AT5G56410, AT5G56420, AT5G56440, AT5G56480, AT5G56530, AT5G56610, AT5G56745, AT5G56770, AT5G56865, AT5G56890, AT5G56900, AT5G56940, AT5G56960, AT5G56990, AT5G57120, AT5G57123, AT5G57150, AT5G57250,
AT5G57290, AT5G57340, AT5G57391, AT5G57410, AT5G57670, AT5G57710, AT5G57720, AT5G57770, AT5G57790, AT5G57820, AT5G58000, AT5G58300, AT5G58370, AT5G58375, AT5G58400, AT5G58450, AT5G58530, AT5G58540, AT5G58640, AT5G58660, AT5G58787, AT5G58790, AT5G58830, AT5G58920, AT5G59050,
AT5G59055, AT5G59100, AT5G59170, AT5G59230, AT5G59250, AT5G59330, AT5G59350, AT5G59680, AT5G59740, AT5G59770, AT5G59790, AT5G59830, AT5G59900, AT5G60022, AT5G60050, AT5G60080, AT5G60142, AT5G60160, AT5G60190, AT5G60380, AT5G60580, AT5G60630, AT5G60680, AT5G60700, AT5G60710,
AT5G60750, AT5G60800, AT5G60940, AT5G60978, AT5G61110, AT5G61190, AT5G61300, AT5G61330, AT5G61340, AT5G61345, AT5G61560, AT5G61570, AT5G61620, AT5G61660, AT5G61680, AT5G61865, AT5G61890, AT5G62030, AT5G62130, AT5G62140, AT5G62210, AT5G62340, AT5G62350, AT5G62360, AT5G62420,
AT5G62576, AT5G62720, AT5G62770, AT5G62780, AT5G62865, AT5G62890, AT5G62910, AT5G62970, AT5G63040, AT5G63120, AT5G63130, AT5G63180, AT5G63270, AT5G63350, AT5G63440, AT5G63460, AT5G63520, AT5G63620, AT5G63700, AT5G63710, AT5G63930, AT5G64010, AT5G64030, AT5G64110, AT5G64120,
AT5G64270, AT5G64401, AT5G64572, AT5G64850, AT5G65120, AT5G65130, AT5G65220, AT5G65305, AT5G65533, AT5G65550, AT5G65687, AT5G66070, AT5G66180, AT5G66240, AT5G66250, AT5G66310, AT5G66370, AT5G66550, AT5G66580, AT5G66710, AT5G66815, AT5G66820, AT5G66890, AT5G66950, AT5G67020,
AT5G67050, AT5G67140, AT5G67390, AT5G67430, AT5G67540, AT5G67620, ATA1, ATCAD4, ATCSLA09, ATCSLB05, ATCSLC08, ATG12A, ATG13, ATG18C, ATG18G, ATG2, ATG8B, ATG8G, ATGA2OX1, ATHM2, ATHSRP54A, ATHXK4, ATIM, AtIPCS1, AtIPCS2,
ATK2, ATK3, ATL2, ATL4H, ATL5, ATL63, ATL8, ATM, ATM2, ATMAK3, ATMAP65-6, ATMDAR2, ATMIN7, ATMS1, AtMYB103, ATMYC1, ATPI4K ALPHA, ATPMEPCRD, AtPOT1b, ATPP2-B3, ATPXG2, ATR2, ATRX, ATS2, ATS3,
ATSDI1, AtSec20, ATSPO11-1, ATVPS33, ATX1, ATXR2, ATXR6, AUR3, AUX1, AVA-P1, AVP1, AXS1, AZG1, AZG2, B120, B70, BAG3, BAM2, BAM3, BAM4, BARS1, BASS2, BAT1, BBD1, BBM,
BBX12, BBX26, BBX29, BBX30, BCAT-1, BCCP2, BCDH BETA1, BCE2, BDG1, BEH2, BEH3, BEH4, BETA-OHASE 1, BETA-VPE, BG3, BGAL1, BGAL10, BGAL14, BGAL17, BGAL3, BGAL4, BGAL7, BGAL8, BGAL9, BGLU1,
BGLU16, BGLU17, BGLU18, BGLU24, BGLU29, BGLU31, BGLU35, BGLU41, BGLU45, BHLH101, bHLH121, bHLH34, bHLH38, BIL4, BIM1, BIM3, BIN2, BIO1, BIO2, BIR6, BLH2, BLT, BMY3, BNQ2, BOB1,
BON1, BOU, BPC1, BPC6, BRG1, BRG2, BRG3, BRI1, BRIZ1, BRL3, BRU6, BRX, BST1, BT2, BTF3, BTI2, BUBR1, BUD2, BUG22, BXL1, BXL3, bZIP2, bZIP23, BZIP25, BZIP27,
bZIP4, bZIP42, bZIP44, bZIP5, bZIP6, BZIP9, BZO1, BZS1, C4H, CA1, CAB2, CAD1, CAD5, CAD6, CAD9, CAK4, CAM5, CAM6, Cand3, Cand8, CASP2, CASP3, CASP5, CAT2, CAX3,
CB5-B, CBF4, CBL, CBL1, CBL3, CBL5, CBL8, CBP60G, CBSX4, CCB1, CCD1, CCD8, CCH, CCoAOMT1, CCR1, CCR2, CCX4, CDC20.2, CDC48C, CDF1, CDG1, CDI, CDKD1;1, CDPK1, CDS2,
CDSP32, CEL2, CEL5, CENP-C, CER1, CER10, CER2, CER4, CESA1, CFIM-25, CFM3A, CH1, CHB3, CHIA, CHIL, CHIP, CHLI1, CHR17, CHR34, CHR5, CHX12, CHX21, CHX24, CHX3, CHX6A,
CHX9, CID12, CID9, CINV1, CINV2, CIPK1, CIPK16, CIPK18, CIPK2, CIPK22, CIPK5, CIPK8, CJD1, CKA1, CKI1, ckl10, ckl7, CKS1, CKX2, CLA1, CLASP, CLC-A, CLC-C, CLE1, CLE19,
CLE26, CLE6, CLE7, CLE9, CLPB4, CLPC1, CLPP3, CLPP4, CLPR1, CLS, CLT2, CLUB, CLV3, CM3, CML23, CML41, CMPG1, CMT3, CNGC10, CNGC15, CNGC8, CNX2, COBL1, COBL11, COBL8,
COL4, COL5, COP8, COP9, COQ3, COR15B, CORI3, CP12-3, CPD, CPK15, CPK17, CPK18, CPK23, CPK27, CPL3, CPN60A, Cpn60beta3, CPSF160, CPSRP54, cPT5, CPZ, CR88, CRF3, CRF4, CRF7,
CRK10, CRK12, CRK30, CRK36, CRL2, CRLK1, CRLK2, CRR2, CRS1, CRT1a, CRT1b, CRT3, CRU3, CRY3, CSA1, CSLA02, CSLA07, CSLA11, CSLB06, CSLC6, CSLE1, CSLG1, CSLG2, CSN5B, CSP41A,
CSR1, CSTF77, CSY2, CTC1, CTEXP, CUC1, CUE1, CUL1, CUL2, CUL3B, CUL4, CVP2, CWINV5, CWLP, CXE12, CXE5, CYCA1;1, CYCA1;2, CYCA2;3, CYCB1;1, CYCB1;4, CYCD1;1, CYCD4;1, CYCD5;1, CYCD6;1,
CYCD7;1, CYCP1;1, CYCP2;1, CYCP3;2, CYCP4;3, CYP5, CYP51G1, CYP702A3, CYP704B1, CYP705A12, CYP705A16, CYP705A2, CYP705A5, CYP706A3, CYP707A1, CYP707A3, CYP708A1, CYP709B1, CYP709B2, CYP709B3, CYP71, CYP710A4, CYP714A2, CYP715A1, CYP716A1,
CYP71A12, CYP71A23, CYP71A28, CYP71B14, CYP71B32, CYP71B37, CYP71B38, CYP71B8, CYP721A1, CYP72A7, CYP735A2, CYP76C6, CYP76G1, CYP77A4, CYP78A5, CYP78A7, CYP78A9, CYP79A3P, CYP79B2, CYP79B3, CYP79C2, CYP79F1, CYP81D11, CYP81D5, CYP81D6,
CYP81F4, CYP82C2, CYP82C3, CYP82C4, CYP82F1, CYP83A1, CYP84A4, CYP86A1, CYP86A2, CYP86A4, CYP86A7, CYP86A8, CYP86B1, CYP86C2, CYP89A6, CYP90D1, CYP94B1, CYP94C1, CYP96A11, CYP96A4, CYP98A3, CYSA, CYSB, CYSC1, CYT1,
D27, D6PK, D6PKL1, DAA1, DAC, DAD1, DAD2, DAG1, DAR4, DAW1, DBR1, DCP1, DCP5, DCP5-L, DD46, DDL, DECOY, DEG14, DEG15, DEG2, DEG3, DEG5, DEK1, DEL1, DELTA-TIP,
DER2.1, DET1, DFB, DFL1, DFL2, DFR, DGK4, DGK7, DGL, DHDPS1, DHNAT1, DIN9, DIR1, DIR5, DIR6, DIS2, DJ1F, DL3, DMC1, DML2, DMP1, DMR6, DMS11, DOF2, DOF2.4,
DOG1, DOT1, DPB, DPBF2, DPE1, DPL1, DPMS1, DR4, DRB2, DREB26, DRIP2, DRL1, DRM2, DRM3, DRP4A, DRP4B, DRP4D, DRP5A, DSEL, DSS1(I), DTX35, DUF 10, DUF5, DUF8, DUR3,
DWA3, DWF1, DWF4, DYL1, DYT1, EB1a, EBF1, EBP, EC1.1, ECA1, ECA3, ECB2, ECHIA, ECIP1, ECT1, ECT11, ECT6, ECT9, EDA4, EDS5, EEL, EGL3, EIF4E, EIF4G, eIF6B,
EIL1, EIN2, ELF3, ELF4-L2, ELF5A-1, ELF6, ELF8, ELF9, EM1, EMB1135, emb1138, EMB1144, emb1273, EMB1303, emb1417, emb1441, EMB1444, emb1688, emb1967, emb1997, EMB2001, EMB2016, EMB2024, EMB2083, EMB2107,
emb2191, EMB2271, EMB2421, EMB2423, emb2458, EMB2656, EMB2719, emb2731, emb2734, emb2735, emb2738, emb2742, EMB2743, EMB2745, emb2746, EMB2758, EMB2761, EMB2763, EMB2768, EMB2773, EMB2775, EMB2799, EMB3011, EMB3101, EMB3114,
EMB3127, EMB3142, EMB3147, EML3, EMS1, ENDO2, ENDO5, ENO1, ENODL18, ENODL20, ENODL21, ENT4, EOL2, ER-ANT1, ERA1, ERCC1, ERD2B, ERD3, ERD4, ERD5, ERD9, ERF1, ERF1-2, ERF12, ERF13,
ERF15, ERF3, ERF38, ERF7, ERF71, ERL1, ERL2, ERS, Erv1, ESE3, ESK1, ESL1, ESP, ESP1, ESP3, ESR1, ETFQO, EX2, EXL3, EXL6, EXO, EXO70A1, EXO70B1, EXO70C2, EXO70D3,
EXO70H2, EXO70H3, EXO70H6, EXO70H8, EXP26, EXP3, EXPA10, EXPA15, EXPA17, EXPA21, EXPA23, EXPA25, EXPA4, EXPA8, EXPA9, EXPB3, EXPB5, EXT3, EXT4, F3H, F8H, FAB1, FAB1C, FACE2, FAD2,
FAD3, FADA, FAF4, FAH1, FAP2, FAP3, FAR4, FAR5, FAR7, FAS1, FaTA, FATB, FBH4, FBS1, FBS4, FC2, FCA, FdC1, FDM5, Fes1C, FEZ, FH3, FH4, FHL, FIP1,
FIP2, FKBP13, FKBP53, FKD1, FKF1, FLA1, FLA11, FLA14, FLA17, FLA7, FLK, FLN1, FLR1, FLS3, FMO GS-OX1, FMO GS-OX3, FMO1, FOLK, FOP1, FP3, FRA1, FRK1, FRO1, FRO3, FRS4,
FRS8, FRS9, FT, FTM1, FTSH11, ftsh3, ftsh9, FTSZ2-2, FUR1, FUS5, FUS9, FUT4, FUT6, FWA, FY, FZL, G18F, G3Pp5, G6PD5, G6PD6, GA2, GA20OX2, GA20OX3, GA20OX5, GA2OX2,
GA2OX4, GA2OX6, GA3OX1, GA3OX3, GAE2, GAF1, GALS2, GAMMA CA1, GAMMA-VPE, GAPC2, GASA1, GATA1, GATA11, GATA17, GATA26, GATA3, GATA6, GATA7, GATL10, GATL7, GAUT11, GAUT14, GBF1, GBF3, GBF4,
GC5, GCP4, GCS1, GDH1, GDPD2, GDU1, GDU2, GDU3, GDU7, GEA6, GEX1, GFAT, GG1, GGH1, GGP3, GH3.17, GH9A3, GH9B16, GH9B17, GH9B18, GH9B5, GHS1, GID1B, GID1C, GILP,
GIP1, GIS, GIS2, GL2, GlcNAc1pUT1, GLDH, GLDP1, GLDP2, GLIP5, GLK2, GLL22, GLP10, GLP6, GLR1.3, GLR2.6, GLR2.7, GLT1, GLTP3, GLU2, GLX1, GLX2-1, GLY3, GLYI4, GME, GNA1,
GolS10, GolS4, GONST1, GORK, GP ALPHA 1, GPAT1, GPAT4, GPAT6, GPAT7, GPAT8, GPDHC1, GPS1, GPT1, GPT2, GPX3, GPX4, GR-RBP1, GR1, GRF2, GRF3, GRI, GRP20, GRX4, GRXS17, GSH2,
GSL09, GSL10, GSO1, GSR2, GSTF4, GSTF5, GSTL1, GSTL2, GSTL3, GSTU18, GSTU20, GSTU25, GSTU26, GSTU4, GSTU9, GT18, GT2, GTE3, GTE8, GTG2, GTL1, GTR2, GulLO2, GulLO3, GulLO5,
GulLO6, GUN1, GUS3, GXM3, GYRA, HA2, HA4, HA6, HAB1, HAF01, HAG1, HAI1, HAI2, HAK5, HAM1, HAP13, HAP8, HAT22, HAT9, HB-12, HB-2, HB-3, HB-7, HB17, HB21,
HB23, HB24, HB25, HB26, HB27, HB31, HB52, HB6, HBP5, HCD1, HCF152, HCS1, HCT, HD2B, HD2C, HDA14, HDA15, HDA18, HDA2, HDA9, HDG4, HDG7, HDT4, HEMB1, hemb2,
HEMD, HEMG2, HEN4, HEXO3, HHP1, HHP2, HINT4, HIPL2, HIPP27, HIR2, HIRA, HIS1-3, HISN6B, HK2, HKL1, HKL3, HKT1, HMG1, HMGB5, HMGB6, HMGS, HMT-1, HO2, HO3, HOS10,
HPT1, HR1, HRS1, HS1, HSD5, HSD6, HSF A4A, HSF4, HSFA1D, HSFA1E, HSFA6B, HSI2, HSK, HSL1, HSL2, HSP81-2, Hsp81.4, HSP93-III, HST, HTB2, HTH, HUB1, HVA22B, HVA22G, HXK1,
HY5, HYD1, HYP1, IAA15, IAA16, IAA19, IAA28, IAA29, IAGLU, IAR3, IAR4, IBH1, IBR3, IBS1, ICK1, ICL, ICME-LIKE1, ICME-LIKE2, IDD11, IDD14, IDD16, IDD2, IDD5, IDL1, IDL2,
IDL4, IDL5, IGMT5, ILP1, ILR2, ILR3, IMK2, IMPA-5, IMPL2, IMS2, INP1, INT1, IOS1, IP5PI, IPT1, IPT2, IPT7, IPT8, IPT9, IQD11, IQD13, IQD14, iqd17, IQD19, IQD22,
IQD24, IQD26, IQD3, iqd32, IQD6, iqd9, IREG3, IRT1, IRT2, IRX1, IRX14, IRX15-L, IRX3, IRX6, IWS1, J2, J20, J8, JAZ1, JAZ10, JAZ12, JAZ3, JAZ5, KAB1, KAN2,
KAO2, KAS III, KAT1, KAT5, KCS1, KCS10, KCS11, KCS13, KCS16, KCS19, KCS2, KCS20, KCS6, KCS8, KDR, KEA1, KEA3, KEG, KELP, KINESIN-13A, KIS, KMS1, KNAT3, KNAT5, KNAT6,
KNAT7, KP1, KPL, KRP2, KT1, KT2/3, KTF1, KTI1, KUP5, KUP6, KUP9, La1, LAC11, LAC12, LAC13, LAC17, LAC2, LAC3, LAC5, LACS2, LACS4, LACS8, LACS9, LAF1, LAG1,
LAP1, LAP2, LAP3, LAP5, LAP6, LARP6a, LAS1, LAX2, LBD11, LBD13, LBD16, LBD18, LBD20, LBD21, LBD25, LBD38, LCAT3, LCD, LCR12, LCR13, LCR14, LCR15, LCR29, LCR31, LCR32,
LCR34, LCR37, LCR4, LCR42, LCR43, LCR44, LCR5, LCR54, LCR62, LCR63, LCR68, LCR73, LCR76, LCR81, LCV1, LDL3, LEA3, LECRKA4.3, LFR, LGT8, LGT9, LHCA4, Lhca5, LHCB4.1, LHT1,
LHT7, LHW, LIF2, LIG6, LIL3:1, LINC1, LINC2, LIP1, LIP2, LIS, LLG1, LNG1, LOG2, LOG3, LOG4, LOG7, LOG8, LOH1, LOJ, LOL1, LOV1, LOX1, LOX2, LOX5, LOX6,
LP1, LPAT2, LPP3, LPPbeta, LPR1, LpxK, LRB1, LRL2, LRP1, LSH1, LSH7, LSM6B, LSP1, LSU2, LSU3, LTP3, LTP6, LTPG1, LUL2, LUL4, LUP5, LURE1.2, LYK3, LYM2, LYM3,
LysoPL2, MAA3, MAC3B, MAD1, MAF4, MAKR1, MAKR2, MAKR3, MAKR6, MAM1, MAMI, maMYB, MAN1, MAN2, MAP18, MAP1A, MAP1B, MAP65-1, MAP70-2, MAP70-4, MAP70-5, MAPKKK14, MAPKKK15, MAPKKK18, MAPKKK9,
MAPR3, MBD02, MBD11, MBD9, MC4, MCM9, MCT1, MED21, MEE15, MEE16, MEE26, MEE3, MEE55, MEE57, MEE9, MEF9, MEKK1, MEMB11, MENG, MES14, MES6, MFDX1, MGH3, MGP2, MGT1,
MGT5, MGT9, MHK, MIA40, MIND, MIOX1, MIOX5, MIPS3, MIR156a, MIR159a, MIR159c, MIR160a, MIR164c, MIR166a, MIR166e, MIR167a, MIR167c, MIR167d, MIR168a, MIR169b, MIR169i, MIR169n, MIR171b, MIR171c, MIR172b,
MIR390a, MIR395c, MIR396a, MIR400, MIR402, MIR413, MIR414, MIR418, MIR774a, MIR778, MIR838, MIR844, MIR858a, MIR863, MIR866, MIR867, MIR869, MIZ1, MKK10, MKK2, MKK3, MKS1, ML1, ML4, MLO11,
MLO12, MLO4, MLO5, MLO8, MLP165, MLP168, MLS, MMH-1, MMT, MOS6, MOT1, MP, MPK17, MPK19, MPK6, MPK7, MRE11, MRH2, MRLK, MRN1, MRU1, MS1, MS2, MS3, MSL9,
MSR1, MSR2, MSRB2, MSRB5, MSRB6, MSRB9, MSS1, MT1A, MT1C, MTHFR1, MTHFR2, MTM2, MTO1, MTPB1, MUB5, MUG6, MUG7, MUR1, MUR4, MVD1, MYB10, MYB104, MYB105, MYB108, MYB117,
MYB118, MYB119, MYB12, MYB121, MYB14, MYB23, MYB26, MYB28, MYB3, MYB30, MYB305, MYB31, MYB32, MYB33, MYB34, MYB39, MYB3R-5, MYB4, MYB41, MYB42, MYB43, MYB47, MYB48, MYB49, MYB4R1,
MYB51, MYB52, MYB54, MYB55, MYB58, MYB6, MYB62, MYB63, MYB64, MYB66, MYB67, MYB68, MYB7, MYB70, MYB72, MYB73, MYB77, MYB80, MYB82, MYB84, MYB86, MYB88, MYB93, MYB96, MYC2,
MYC4, MYR2, NAC001, NAC007, NAC010, NAC012, NAC014, NAC015, NAC016, NAC019, NAC038, NAC042, NAC049, NAC057, NAC058, NAC061, NAC075, NAC080, NAC083, NAC090, NAC094, NAC096, NAC099, NAC2, NAC3,
NAC6, NADK2, NADK3, NAGS1, NAI1, NAP1;1, NAS4, NCED9, NCRK, NDA2, NDB2, NDF5, NDL2, NEDD1, NEK5, NERD, NET1A, NF-YA6, NF-YA7, NF-YA8, NF-YB5, NF-YC1, NF-YC8, NF-YC9, NFD4,
NFXL1, NGA3, NHO1, NHX1, NIA2, NiaP, NIK1, NIMIN-3, NIP2, NIP4;2, NIP7;1, NIT1, NIT3, NIT4, NOF1, NOV, NP3, NPGR2, NPH4, NPSN12, NPSN13, NPY3, NPY5, NQR, NRB4,
NRP1, NRP2, NRPB5, NRPB6A, NRPB6B, NRPC2, NRPE5, NRT1.1, NRT1.5, NRT1.7, NRT2.2, NRT2.3, NRT2.6, NRT2:1, NSH3, NSI, NSP1, NSP2, NSP4, NTRA, NTT, NUC-L2, NUDT11, NUDT16, NUDT17,
NUDT18, NUDT20, NUDT24, NUDT4, NUDT6, NUDT8, NUDX13, NUP1, OASA1, OASC, OCT1, OCT2, OCT4, OCT6, OEP80, OFP13, OFP17, OFP18, OFP2, OFP4, OFP8, OFP9, OHP2, OLEO2, OLI2,
OMT1, OPR2, OPS, OPT7, OPT9, ORC4, ORP1B, ORP1D, ORP3C, ORP4B, ORP4C, ORTHL, OSB3, OSM34, OTLD1, OTP82, OTS2, OXA1L, OZF2, P1R3, p24beta2, PA2, PA200, PAB1, PAC,
PAC1, PAD4, PAH2, PAI2, PAL1, PAL2, PAL4, PANC, PANK1, PAO4, PAO5, PAP1, PAP16, PAP20, PAP22, PAP24, PAP25, PAP29, PAP85, PAPS1, PAR1, PAR2, PARG2, PARVUS, PAS1,
PAS2, PAT1, PATL2, PBL1, PBP1, PBRP, PBS2, PBS3, PCAP1, PCS1, PD1, PDCB1, PDCB3, PDCB4, PDE327, PDF1A, PDF2, PDIL5-1, PDLP3, PDLP4, PDLP7, PDV1, PDX2, PELPK1, PELPK2,
PEN1, PEN2, PEN3, PEPR1, PER64, PERK7, PES1, PEX1, PEX11C, PEX13, PEX3-1, PEX7, PFA-DSP1, PFD5, PFK5, PG2, PGDH, PGGT-I, PGL34, PGL4, PGM, PGN, PGP10, PGPS2, PGR3,
PGRL1B, PGSIP3, PGSIP4, PGSIP8, PGY1, PHB3, PHB5, PHI-1, PHO1, PHO1;H1, PHO2, PHOT1, Phox3, Phox4, PHP, PHR1, PHS1, PHT1;4, PHT1;9, PHT4;2, PHYC, PID, PIE1, PIF4, PIF7,
PIL2, PIN1, PIN4, PIP, PIP1;5, PIP1B, PIP2;8, PIP2B, PIP5K2, PIP5K6, PIPK10, PIRL1, PIRL2, PIRL3, PIS1, PIT1, PKDM7D, PKp3, PKR2, PKT4, PLA-I{beta]2, PLA2-ALPHA, PLC8, PLC9, PLDBETA2,
PLDDELTA, PLDP1, PLL2, PLL5, PLMT, PLP4, PLP5, PLP8, PLP9, PMDH1, PME2, PMEPCRA, PMEPCRF, PMH1, PMI1, PMP22, PMT5, PMT6, PMZ, PnsB1, PnsB3, PnsB5, POK, POK2, POLA2,
POLD2, POLGAMMA1, PP2-A10, PP2-A11, PP2-A14, PP2-A15, PP2-A7, PP2-B12, PP2-B14, PP2-B15, PP2-B5, PP2AA2, PP2CA, PPa2, PPa6, PPCK1, PPD1, PPK1, PPOX, PPX2, PRA1.B1, PRA1.B2, PRA1.G2, PRAF1, PRB1,
PREP1, PREP2, PRF5, PRK1, PROPEP3, PROPEP4, PROPEP6, ProT3, PRP2, PRP3, PRP39-2, PRPS20, PRR1, PRS, PRS3, PRT6, PRX52, PSAT, PSAT1, PSB29, PSBP-1, PSBP-2, PSD1, PSD3, PSEUDOSRKA,
PSK4, PSKR1, PSKR2, PTAC18, PTR1, PTR5, PTR6, PUB12, PUB19, PUB23, PUB25, PUB29, PUB45, PUB54, PUB8, PUM11, PUM12, PUM15, PUM20, PUM3, PUM6, PUP11, PUP18, PUP3, PUP8,
PUR2, PUR5, PUT4, PUX4, PWD, PXN, PYD4, PYK10, PYL1, PYL10, PYL6, PYL7, PYM, PYR1, QKY, QQT2, QRT2, QRT3, QS, QUL1, QWRF2, QWRF4, RA-5, RAB1A, RAB7B,
RAB8, RABA3, RABA5d, RABE1e, RABG3B, RABG3E, RAC10, RAC2, RAC3, RACK1B_AT, RAD23D, RAD5, RAD51B, RAD52-2, RALF1, RALFL27, RALFL5, RAN1, RAN2, RAN4, RAP2.10, RAP2.2, RAP2.4, RAP2.6, Rap2.6L,
RAP2.7, RAP2.9, RAPTOR1, RAT5, RAV2, RBCS1A, RbcX1, RbcX2, RBL, RBL4, RBL6, RBOH F, RBOHA, RBOHD, RBP47B, RBP47C, RBP47C', RBR1, RCAR1, RCD1, RCF3, RCI2A, RCI2B, RD21A, RD22,
RDUF1, RDUF2, RECQSIM, REV, REV3, RFC2, RFR1, RGA1, RGF5, RGF8, RGLG1, RGLG2, RGP3, RGTA2, RGTB2, RGXT3, RH39, RHA1, RHA1A, RHC1A, RHC2A, RHL41, RHS14, RHS8, RIC10,
RID2, RIE1, RIN2, RIN4, RING, RING1B, RIP2, RIP3, RIP5, RIPK, RK3, RKD1, RKL1, RL1, RLK902, RLP11, RLP12, RLP18, RLP20, RLP21, RLP24, RLP27, RLP30, RLP31, RLP32,
RLP33, RLP37, RLP38, RLP4, RLP5, RLP6, RLP7, RMA1, RMA2, RNL, ROC1, ROP1, ROP2, ROPGEF5, ROPGEF6, ROT3, RPA, RPA1A, RPB5D, RPL21C, RPL24A, RPM1, RPN10, RPP27, RPS11-BETA,
RPS18C, RPS5A, RPT1A, RPT2, RPT2a, RR12, RRA3, RRC1, RRTF1, RS40, RSH1, RSH2, RSH3, RSH4, RTFL11, RTFL15, RTFL22, RTFL4, RTFL8, RTNLB13, RTV1, RUL1, RUP2, RUS4, RUS6,
RUXF, RVE2, RWA1, RWA4, RWP1, RXF12, RXF26, S6K2, SAC3C, SAC8, SAC9, SAF1, SAG29, SAL2, SAM-2, SAM1, SAMC1, SAMDC, SAPX, SAUR21, SAUR23, SAUR27, SAUR9, SBH1, SBT1.3,
SBT4.12, SBT5.4, SCAMP5, SCAR4, SCD1, SCE1, SCL1, SCL21, SCL30, scpl10, SCPL13, SCPL15, scpl20, scpl23, scpl25, scpl28, scpl30, SCPL34, SCPL45, scpl47, scpl48, SCPL51, SCRL13, SCRL15, SCRL18,
SCRL21, SCRL27, SCRL5, SCRL6, SD1-29, SDG4, SDH2-2, SDHAF2, SDN1, SDR2, SDT, SEC10, SEC15B, SEC61 BETA, SEOR1, SEP2, SERAT1;1, SERAT2;1, SERAT2;2, SERK2, SERK5, SERPIN1, SESA1, SESA4, SETH5,
SFP1, SGB1, SGP2, SGR9, SHM4, SHN1, SIAR1, SIC, SIK1, SIM, SIP1, SIP1A, SIP2, SIS3, SK1, SK19, SK2, SK20, SK21, SK32, SK41, SK42, SK5, SK7, SKdZeta,
SKIP3, SKP1, sks10, sks11, sks18, sks5, SKU5, SLAH1, SLAH3, SLP3, SLY2, smB, SmD3, SMP1, SMT3, SNG1, SNL6, SNOR108, SNOR77, SNRK2.10, SNX1, SOL1, SOS3, SOT12, SOT16,
SP1L5, SPCH, SPHK2, SPI, SPL11, SPL15, SPP1, SPPA, SPS1F, SPS3F, SPT, SPX2, SQD1, SQP1, SR1, SRC2, SRD2, SRF1, SRF2, SRF3, SRF5, SRF6, SRF8, SRO1, SRO3,
SRO5, SRP2, SRR1, SRS, SRS3, SS2, SS3, SS4, SSE1, SSL1, SSL3, ST4B, STI, STIPL1, STP1, STP12, STP4, STP9, STS, STY8, STZ, SUB, SUB1, SUC1, SUC2,
SUE4, SULTR1;1, SULTR3;1, SULTR3;2, SULTR4;2, SUP, SUR1, SURF1, SUS1, SUS5, SUT2, SUT4, SUVH1, SVB, SVL1, SVL2, SWEET1, SWEET10, SWEET11, SWEET12, SWEET14, SWEET4, SWEET6, SWEET7, SWEETIE,
SWI2, SWI3B, SYP122, SYP132, SYP31, SYP61, SYP73, SYTC, SYTD, SZF1, TAA1, TADA, TAF13, TAF2, TAF5, TAS2, TAT7, TBL1, TBL11, TBL15, TBL16, TBL20, TBL30, TBL31, TBL33,
TBL38, TBL41, TBL45, TBL5, TBL7, TCP-1, TCP10, TCP12, TCP4, TCX2, TDF1, TDR1, TED3, TEL1, TEM1, TET13, TET16, TET17, TET8, TET9, TFL2, TGA10, TGA6, TGG1, TH7,
THA2, THAS1, THE1, THO5, TI1, TIC, Tic32-IVa, Tic62, TIFY10B, TIFY8, TIL, TIM, TIM17-3, TIM50, TINY2, TIP2, TIP2;3, TIP4;1, TIR1, TKL, TKPR2, TLL1, TLP-3, TLP1, TLP11,
TLP3, TMAC2, TMK1, TMN7, TMO6, TNO1, tny, TOC75-IV, Toc90, TOM1, TOM40, TON1A, TOP1ALPHA, TOP3A, TOPII, TOPP6, TOPP7, TOR1, TPD1, TPP, TPPB, TPPD, TPPF, TPPG, TPPH,
TPPJ, TPR12, TPR14, TPR16, TPR2, TPR5, TPR9, TPS1, TPS10, TPS11, TPS14, TPS2, TPS4, TPX2, TRFL10, TRFL2, TRM11, TRM18, TRM24, TRM3, TRM30, TRM4, TRN1, TRN2, TRP1,
TRX2, TRY, TSA1, TSB1, TSBtype2, TSD2, TSF, TT2, TT4, TT7, TTG2, TTL2, TTN1, TTN5, TTN7, TUA3, TUA6, TUB1, TUB3, TUB6, TUB7, TUB8, TUB9, TWD1, TXND9,
TY1, U2AF35B, UAH, UBC12, UBC14, UBC17, UBC35, UBC7, UBP11, UBP14, UBP15, UBP19, UBP1A, UBP21, UBP27, UBP5, UBP7, UBP9, UBQ12, UBQ9, UCL1, UCN, UCP3, UGD3, UGE1,
UGE2, UGE3, UGP1, UGT72E3, UGT73B2, UGT74D1, UGT74F1, UGT76D1, UGT76E1, UGT78D1, UGT84A2, UGT84B1, UGT84B2, UGT85A1, UGT85A5, UK/UPRT1, UMAMIT10, UMAMIT12, UMAMIT13, UMAMIT19, UMAMIT25, UMAMIT27, UMAMIT29, UMAMIT31, UMAMIT32,
UMAMIT33, UMAMIT35, UMAMIT36, UMAMIT37, UMAMIT41, UMAMIT45, UMAMIT7, UMAMIT8, UND, UNE12, UNE6, UNE7, UPB1, UPI, URH1, USP, UTR2, UTR5, UVH3, UVR8, UXS3, UXS5, UXS6, VAB2, VAD1,
VAMP714, VAMP721, VAMP725, VAP27-2, VAR1, VAR3, VEL1, VEL2, VEP1, VFB2, VGDH2, VIM1, VIM5, VIN3, VIP4, VIP5, VLN4, VLN5, VPS24.1, VPS24.2, VPS26A, VPS37-1, VPS60.1, VSP1, VSP2,
VSR2, VTC2, VTI13, WAK4, WAV2, WAVH1, WAVH2, WCRKC1, WCRKC2, WDR5b, WEB1, WIH1, WIN1, WLIM2a, WNK10, WNK2, WNK9, WOX12, WOX2, WOX4, WOX8, WPP1, WPP2, WPP3, WRI1,
WRKY13, WRKY15, WRKY24, WRKY31, WRKY33, WRKY35, WRKY39, WRKY40, WRKY41, WRKY43, WRKY45, WRKY46, WRKY49, WRKY50, WRKY56, WRKY61, WRKY62, WRKY64, WRKY71, WRKY74, WSD1, XBAT31, XBAT33, XBAT34, XBAT35,
XCT, XERICO, XF1, XGD1, XI-I, XIA, XIE, XIF, XIP1, XK-2, XND1, XPL1, XPO1A, XPO1B, XRN4, XT2, XTH10, XTH2, XTH25, XTH29, XTH30, XTH31, XTH33, XTH7, XYL1,
XYL4, XYP2, Y14, YAB2, YAK1, YLS2, YLS5, YLS7, YSL2, YSL3, YSL7, YUC11, YUC2, YUC3, YUC6, YUC8, YUC9, Z-ISO, ZAP1, ZAT6, ZCF125, ZCF37, ZDS, ZF14, ZF2,
ZF3, ZFN1, ZFN2, ZFP3, ZFP4, ZFP7, ZFP8, ZIF1, ZIM, ZIP1, ZIP11, ZML1, ZTL, ZW9, ZWI
